apterous-expressing neuron of the lateral cluster of the thorax
Drosophila melanogaster, FlyBase phenotype annotations (phenotypic class, or the anatomical structure affected)

Primary interneuron that expresses apterous and is found in a relatively lateral position within an embryonic or larval thoracic neuromere (Lundgren et al., 1995). There are four of these neurons per thoracic hemisegment and they are born at the end of the primary lineage of NB5-6T, with Ap1 generated at stage 13, followed by Ap2, Ap3 and Ap4 (Baumgardt et al., 2007; Baumgardt et al., 2009). They are generated directly from the neuroblast, without a ganglion mother cell intermediate (Baumgardt et al., 2009).

Identifier: FBbt:00110868
Synonyms: Ap cluster; ap cluster; Ap cluster neuron
Parent terms: is a larval thoracic NB5-6 primary interneuron
Child terms with annotated genes: apterous-expressing neuron of the lateral cluster of the thorax Ap1 (1); apterous-expressing neuron of the lateral cluster of the thorax Ap2 (1); apterous-expressing neuron of the lateral cluster of the thorax Ap4 (49)

Genes whose perturbation gives this phenotype (45):
- 18w (18 wheeler): 18w<03F247> PMID:26092715
- ago (archipelago): ago<12A021> PMID:26092715
- Antp (Antennapedia): Antp<10C062> PMID:26092715; Antp<12P003> PMID:26092715
- ap (apterous): ap<P44> PMID:26092715
- brat (brain tumor): brat<05P009> (ectopic) PMID:26092715
- Cap-D2 (CAP-D2 condensin subunit): Cap-D2<09C106> PMID:26092715
- cas (castor): cas<08P007> PMID:26092715; cas<13C011> PMID:26092715; cas<08A008> PMID:26092715; 1 more
- Ctr9 (Ctr9): Ctr9<09P004> (ectopic) PMID:26092715; Ctr9<12P023> (ectopic) PMID:26092715; Ctr9<12P023> (embryonic stage) PMID:27520958
- CycE (Cyclin E): CycE<03F083> PMID:26092715; CycE<05P024> PMID:26092715; CycE<02C043> PMID:26092715
- CycT (Cyclin T): CycT<11A005> PMID:26092715
- dap (dacapo): dap<05P025> (ectopic) PMID:26092715; dap<04P008> (ectopic) PMID:26092715; dap<02P040> (ectopic) PMID:26092715; 1 more
- Dbx (Dbx): Dbx<Δ48> (late embryonic stage) PMID:30837222
- dimm (dimmed): dimm<KG02598> PMID:26092715
- E2f1 (E2F transcription factor 1): E2f1<09C008> PMID:26092715
- eya (eyes absent): eya<07A002> PMID:26092715; eya<07P019> PMID:26092715
- futsch (futsch): futsch<N94> (late embryonic stage) PMID:30837222
- gbb (glass bottom boat): gbb<1> PMID:26092715
- glu (gluon): glu<04C205> PMID:26092715
- grh (grainy head): grh<05P010> (ectopic) PMID:26092715; grh<07C080> (ectopic) PMID:26092715
- ind (intermediate neuroblasts defective): ind<10A013> (ectopic) PMID:26092715
- kn (knot): kn<03P091> PMID:26092715; kn<02F034> PMID:26092715; kn<05FT> PMID:26092715
- kuz (kuzbanian): kuz<02P050> (ectopic) PMID:26092715; kuz<05P027> (ectopic) PMID:26092715; kuz<02P50> PMID:22241838; 8 more
- lbe (ladybird early): lbe<12C005> PMID:26092715
- mira (miranda): mira<11A017> PMID:26092715
- mop (myopic): mop<13A023> PMID:26092715
- mute (muscle wasted): mute<05FH> PMID:26092715; mute<03P101> PMID:26092715
- neur (neuralized): neur<13P010> (ectopic) PMID:26092715; neur<13P10> PMID:22241838
- Notum (notum): Notum<10A008> PMID:26092715
- Nup358 (Nucleoporin 358kD): Nup358<12A002> PMID:26092715; Nup358<11P014> PMID:26092715
- Pc (Polycomb): Pc<08P003> PMID:26092715
- Pcl (Polycomblike): Pcl<04FG> PMID:26092715; Pcl<07C098> PMID:26092715; Pcl<03P002> PMID:26092715; 2 more
- Prp8 (pre-mRNA processing factor 8): Prp8<03F047> (ectopic) PMID:26092715
- Psc (Posterior sex combs): Psc<04P014> PMID:26092715; Psc<04P022> PMID:26092715; Psc<03C041> PMID:26092715
- Rcc1 (Regulator of chromosome condensation 1): Rcc1<08P004> PMID:26092715; Rcc1<08P014> PMID:26092715
- RNaseZ (Ribonuclease Z): RNaseZ<03P028> (ectopic) PMID:26092715
- Sce (Sex combs extra): Sce<08C065> PMID:26092715
- Scm (Sex comb on midleg): Scm<12C011> PMID:26092715
- seq (sequoia): seq<03FH> (ectopic) PMID:26092715
- spdo (sanpodo): spdo<G104> PMID:22241838
- sti (sticky): sti<12C001> PMID:26092715
- Surf6 (Surfeit 6): Surf6<12C004> (ectopic) PMID:26092715
- svp (seven up): svp<11C115> (ectopic) PMID:26092715
- tin (tinman): tin<346> PMID:26092715
- wit (wishful thinking): wit<B11> PMID:26092715
- wor (worniu): wor<04C042> PMID:26092715

Further genes annotated to more specific terms (7):
brm Brr2 Mad nab pea Pka-R1 sqz
